HP_VASCULAR_TORTUOSITY
Homo sapiens, MSigDB 2026.2.Hs, Human Phenotype Ontology

Vascular tortuosity. Abnormal twisting of arteries or veins. [PMID:22433458]

Exact source: HP:0004948

Members (35):
FBLN5, EFEMP2, APP, RASA1, SELENOI, TGFB3, ATP7A, MT-ND6, COL4A1, RNU4-2, NEK1, MT-CYB, MT-ND4L, TGFBR2, NT5E, PCGF2, ALDH18A1, SLC2A10, MT-CO3, SMAD2, MT-ND1, ESAM, PYCR1, MT-ND4, MT-ND5,
MT-ATP6, TGFB2, IPO8, EMILIN1, MT-ND2, TGFBR1, IDH1, KLHL20, COL5A1, SMAD3
